Organism: Homo sapiens
Source: miEAA, GO Annotations indirect mature

microRNAs (70):
hsa-miR-1-3p, hsa-miR-106a-5p, hsa-miR-122-5p, hsa-miR-128-3p, hsa-miR-130a-3p, hsa-miR-144-3p, hsa-miR-1468-3p, hsa-miR-146a-5p, hsa-miR-155-5p, hsa-miR-15b-5p, hsa-miR-17-5p, hsa-miR-1827, hsa-miR-185-5p, hsa-miR-19a-3p, hsa-miR-19b-3p, hsa-miR-21-5p, hsa-miR-211-5p, hsa-miR-219b-3p, hsa-miR-24-3p, hsa-miR-26b-5p, hsa-miR-29b-1-5p, hsa-miR-29b-3p, hsa-miR-302f, hsa-miR-3140-3p, hsa-miR-3150a-5p,
hsa-miR-3150b-5p, hsa-miR-3160-5p, hsa-miR-324-3p, hsa-miR-363-3p, hsa-miR-3664-3p, hsa-miR-3913-3p, hsa-miR-3929, hsa-miR-422a, hsa-miR-4433a-3p, hsa-miR-4478, hsa-miR-4649-3p, hsa-miR-4695-5p, hsa-miR-4722-5p, hsa-miR-4768-3p, hsa-miR-4775, hsa-miR-485-5p, hsa-miR-489-3p, hsa-miR-503-5p, hsa-miR-510-5p, hsa-miR-512-5p, hsa-miR-514a-3p, hsa-miR-514b-3p, hsa-miR-548aj-5p, hsa-miR-548aw, hsa-miR-548f-5p,
hsa-miR-548g-5p, hsa-miR-548x-5p, hsa-miR-552-5p, hsa-miR-5690, hsa-miR-574-3p, hsa-miR-576-3p, hsa-miR-590-3p, hsa-miR-590-5p, hsa-miR-633, hsa-miR-663a, hsa-miR-665, hsa-miR-675-5p, hsa-miR-6808-5p, hsa-miR-6884-5p, hsa-miR-6893-5p, hsa-miR-7-5p, hsa-miR-7160-5p, hsa-miR-744-5p, hsa-miR-93-5p, hsa-miR-940

microRNA set: lymph node development (GO:0048535)
